Organism: Homo sapiens
Source: Enrichr library Orphanet Augmented 2021
Set type: genes associated with a disease
Resource: http://www.orphadata.org/

Genes (129):
- KTN1 (kinectin 1)
- CHML (CHM like Rab escort protein)
- HAUS6 (HAUS augmin like complex subunit 6)
- NAA15 (N-alpha-acetyltransferase 15, NatA auxiliary subunit)
- CDC5L (cell division cycle 5 like)
- NUDT21 (nudix hydrolase 21)
- TASOR2 (transcription activation suppressor family member 2)
- NCOA4 (nuclear receptor coactivator 4)
- UBR5 (ubiquitin protein ligase E3 component n-recognin 5)
- UBA6 (ubiquitin like modifier activating enzyme 6)
- CAPRIN1 (cell cycle associated protein 1)
- LARS1 (leucyl-tRNA synthetase 1)
- RBM12 (RNA binding motif protein 12)
- DHX9 (DExH-box helicase 9)
- SKIC3 (SKI3 subunit of superkiller complex)
- ZFR (zinc finger RNA binding protein)
- ZNF644 (zinc finger protein 644)
- SMARCAD1 (SNF2 related chromatin remodeling ATPase with DExD box 1)
- PCM1 (pericentriolar material 1)
- CANX (calnexin)
- ERC1 (ELKS/RAB6-interacting/CAST family member 1)
- RBM27 (RNA binding motif protein 27)
- SCYL2 (SCY1 like pseudokinase 2)
- OPA1 (OPA1 mitochondrial dynamin like GTPase)
- SLC30A9 (solute carrier family 30 member 9)
- GTF2I (general transcription factor IIi)
- PPARG (peroxisome proliferator activated receptor gamma)
- DIRC3 (disrupted in renal carcinoma 3)
- HECTD1 (HECT domain E3 ubiquitin protein ligase 1)
- HRAS (HRas proto-oncogene, GTPase)
- SMARCA5 (SNF2 related chromatin remodeling ATPase 5)
- CKAP5 (cytoskeleton associated protein 5)
- SET (SET nuclear proto-oncogene)
- UBQLN1 (ubiquilin 1)
- GAS8-AS1 (GAS8 antisense RNA 1)
- CCDC6 (coiled-coil domain containing 6)
- PPP6R3 (protein phosphatase 6 regulatory subunit 3)
- LPAR4 (lysophosphatidic acid receptor 4)
- TMTC3 (transmembrane O-mannosyltransferase targeting cadherins 3)
- LMBR1 (limb development membrane protein 1)
- IREB2 (iron responsive element binding protein 2)
- TCERG1 (transcription elongation regulator 1)
- EXOC5 (exocyst complex component 5)
- EIF1AX (eukaryotic translation initiation factor 1A X-linked)
- PAX8 (paired box 8)
- WDR36 (WD repeat domain 36)
- TRIM27 (tripartite motif containing 27)
- TRIM24 (tripartite motif containing 24)
- ALK (ALK receptor tyrosine kinase)
- LRPPRC (leucine rich pentatricopeptide repeat containing)
- LARP4 (La ribonucleoprotein 4)
- CSE1L (chromosome segregation 1 like)
- TNPO1 (transportin 1)
- KRAS (KRas proto-oncogene, GTPase)
- TRIP12 (thyroid hormone receptor interactor 12)
- YME1L1 (YME1 like 1 ATPase)
- IPO7 (importin 7)
- ANKRD17 (ankyrin repeat domain 17)
- RANBP2 (RAN binding protein 2)
- MTREX (Mtr4 exosome RNA helicase)
- TAOK1 (TAO kinase 1)
- NDUFA13 (NADH:ubiquinone oxidoreductase subunit A13)
- PRKCI (protein kinase C iota)
- TAF2 (TATA-box binding protein associated factor 2)
- GTF3C4 (general transcription factor IIIC subunit 4)
- ZZZ3 (zinc finger ZZ-type containing 3)
- ICE1 (interactor of little elongation complex ELL subunit 1)
- PANK3 (pantothenate kinase 3)
- CPSF6 (cleavage and polyadenylation specific factor 6)
- NRAS (NRAS proto-oncogene, GTPase)
- NTRK3 (neurotrophic receptor tyrosine kinase 3)
- TRIM33 (tripartite motif containing 33)
- SPIN1 (spindlin 1)
- MATR3 (matrin 3)
- TPR (translocated promoter region, nuclear basket protein)
- PRPF40A (pre-mRNA processing factor 40A)
- QSER1 (glutamine and serine rich 1)
- UBA2 (ubiquitin like modifier activating enzyme 2)
- WRN (WRN RecQ like helicase)
- SUCO (SUN domain containing ossification factor)
- CNOT6 (CCR4-NOT transcription complex subunit 6)
- ETV6 (ETS variant transcription factor 6)
- NTRK1 (neurotrophic receptor tyrosine kinase 1)
- POLR2B (RNA polymerase II subunit B)
- CSDE1 (cold shock domain containing E1)
- GOLGA5 (golgin A5)
- TOPBP1 (DNA topoisomerase II binding protein 1)
- WAPL (WAPL cohesin release factor)
- AHCTF1 (AT-hook containing transcription factor 1)
- EIF4G2 (eukaryotic translation initiation factor 4 gamma 2)
- HEATR1 (HEAT repeat containing 1)
- NUCKS1 (nuclear casein kinase and cyclin dependent kinase substrate 1)
- U2SURP (U2 snRNP associated SURP domain containing)
- NUP205 (nucleoporin 205)
- BAZ1B (bromodomain adjacent to zinc finger domain 1B)
- SYNCRIP (synaptotagmin binding cytoplasmic RNA interacting protein)
- ASCC3 (activating signal cointegrator 1 complex subunit 3)
- NCBP1 (nuclear cap binding protein subunit 1)
- AFF4 (ALF transcription elongation factor 4)
- TERT (telomerase reverse transcriptase)
- RET (ret proto-oncogene)
- SELENOI (selenoprotein I)
- ZNF146 (zinc finger protein 146)
- BCLAF1 (BCL2 associated transcription factor 1)
- TFG (trafficking from ER to golgi regulator)
- EPRS1 (glutamyl-prolyl-tRNA synthetase 1)
- CAND1 (cullin associated and neddylation dissociated 1)
- FOXE1 (forkhead box E1)
- DHX36 (DEAH-box helicase 36)
- DNM1L (dynamin 1L)
- XPOT (exportin for tRNA)
- AQR (aquarius intron-binding spliceosomal factor)
- ZMYM4 (zinc finger MYM-type containing 4)
- RLIM (ring finger protein, LIM domain interacting)
- USP9X (ubiquitin specific peptidase 9 X-linked)
- XPO1 (exportin 1)
- HNRNPR (heterogeneous nuclear ribonucleoprotein R)
- BRAF (B-Raf proto-oncogene, serine/threonine kinase)
- SUPT16H (SPT16 homolog, facilitates chromatin remodeling subunit)
- PDS5A (PDS5 cohesin associated factor A)
- CLTC (clathrin heavy chain)
- DHX15 (DEAH-box helicase 15)
- NKX2-1 (NK2 homeobox 1)
- EIF3A (eukaryotic translation initiation factor 3 subunit A)
- PUM1 (pumilio RNA binding family member 1)
- XPR1 (xenotropic and polytropic retrovirus receptor 1)
- MIB1 (MIB E3 ubiquitin protein ligase 1)
- KIF5B (kinesin family member 5B)
- MED13 (mediator complex subunit 13)

Set: Differentiated thyroid carcinoma ORPHA:146
